GO term: regulation of defense response
Species: Homo sapiens
Database: Gene Ontology annotations
Description: Any process that modulates the frequency, rate or extent of a defense response.
Identifier: GO:0031347
Parent terms: is a regulation of response to stress
Regulates: regulates defense response
Child terms with annotated genes: regulation of antimicrobial humoral response (8); regulation of cellular defense response (1); negative regulation of defense response (303); positive regulation of defense response (461); regulation of innate immune response (504); regulation of defense response to virus (59); regulation of inflammatory response (432); regulation of defense response to fungus (5); regulation of defense response to bacterium (18); regulation of behavioral fear response (12)
Aspect: biological process
Further genes annotated only to more specific terms: 887
Evidence codes: IEA electronic annotation

Genes annotated directly (2):
- FBXL2 (F-box and leucine rich repeat protein 2): involved in, IEA
- LACC1 (laccase domain multifunctional purine nucleosidase 1): involved in, IEA
